Organism: Homo sapiens
Source: KEA3, The Kinase Library library
Content: substrates predicted from peptide-array kinase motifs

Predicted substrates (801):
MAP4K2, PLEKHH1, TTF1, PFN1, PAK4, POF1B, GPRC5C, KIAA0930, DGKG, NCAPH2, WWC3, PARN, WDR44, ANAPC1, CYP2E1, RIGI, CSNK1A1, TLN2, LDHA, PWP1, MRE11, PFKFB3, OSBPL9, UNC5B, KIAA1143,
RAI14, BIN1, ZCCHC17, ZMYM3, SEPTIN7, SF3B1, DOCK5, TP53BP2, CAPN1, MTMR10, SON, TAOK1, EHD4, GSDME, VDAC1, RAP1GAP, HNRNPA2B1, LRP2, MAP3K21, RAB1B, NCOA2, NGFR, DYNC1H1, TJP1, FOXP4,
NOLC1, MYO10, CTTN, PDE4DIP, RPRD1B, DEF6, PKP3, HAUS8, PCIF1, ATXN2L, ITCH, ARHGDIA, FERMT3, VHL, EPB41L2, DAPP1, LIX1L, TPD52L1, KIF14, PABPC3, EIF2AK2, RUBCN, TRIOBP, ATP2B1, CCT3,
MTCL2, PSEN1, XRCC1, NUFIP2, PRDM2, MAP7D1, RAB1A, PRRC2C, DENND1A, CFTR, PITPNA, AKNA, EPRS1, RELB, SYTL2, DENND1B, GSTP1, ADAM10, EPB41, FAM171A1, KCND3, VRK2, TRAK1, AFF1, ZC3H13,
FTSJ1, KSR1, SCEL, GMNN, IRS2, SPAG5, NUCB2, MTSS1, PDCD11, BTK, HNRNPD, PHF21A, PHIP, TRPM7, NOTCH2, LARP1, MSH3, HNRNPA1L2, SAC3D1, ANKRD50, CCN1, CFAP45, ATP7A, LMNA, GJB1,
METAP2, NHSL3, NOX5, ARMC10, RELA, SPIRE1, TMEM192, CLINT1, ENPP1, PARVA, CASP3, ORC2, ARPC4, ILK, TACC3, SLC12A2, RPL7, TIAM2, EVI2A, KCNQ2, WASHC2A, CENPQ, AMPD2, BARD1, DAPK3,
GSK3B, DVL3, OCRL, TNKS, GIPC1, PTPN12, ACTN3, FOXK2, KCNK9, REPS1, GRK6, AFAP1, RRAS2, DOCK10, ARHGEF26, MED27, JUNB, VCL, NLGN4X, REPIN1, BCLAF1, MICAL3, PTPN3, ADGRL2, MYH13,
AFAP1L1, ANKRD12, RPS20, ASPSCR1, LIMK2, RFX7, LRBA, ARPC4-TTLL3, EGFR, ARMCX3, TARS1, RICTOR, KSR2, NMNAT1, CD99L2, SLC12A5, APLP2, SENP1, PKP4, AGPS, DSP, CASS4, TRAF2, KCNQ4, ECE1,
ABR, GPATCH11, MAPRE2, NUMBL, STK10, VIRMA, TMOD1, CYFIP1, SACK1H, HNRNPUL2, NUMB, PXDN, INCENP, COL17A1, TAOK2, BANK1, BAIAP2L1, VRK3, SLMAP, PLEKHF2, EEF2K, ZNF57, ATRX, TGS1, KMT2A,
LUZP1, NSFL1C, NIN, OBSCN, XRCC4, PAK6, SRCAP, HSPB1, RAB35, PNP, EXOC2, RFC1, CRIM1, ZRSR2, MYOD1, CLASP1, OBI1, VDR, RAB40C, SPTAN1, PABPC1L2A, NUP93, ATG4B, ATF2, TRIO,
EZR, ERCC5, ADCY2, KIF2C, SLC44A2, SLC25A3, MORC3, ADRA1A, NIPBL, RASIP1, PAK2, AP2B1, ACIN1, PPP1R12A, RPL4, SAMSN1, DEK, PHAX, LRCH1, BRCA2, MEPCE, NHERF1, SRRM2, ADGRL3, CCDC6,
CYTH2, PUS7, PIK3CG, ACTB, CLCN2, DCBLD2, RDX, SYNRG, LRRK2, THRAP3, STYX, PATJ, ABI1, SH2D4A, ANXA6, RACGAP1, PRP4K, PUM2, MSH6, ALDOB, AURKB, RAB3GAP1, UBE2I, KLF10, IRF3,
SRARP, SSTR2, YBX3, NECTIN2, AKAP5, TAMALIN, MICALL1, MAP3K5, ANXA5, BAIAP2, CDK1, IQGAP1, BUB1B, ALYREF, CSPG4, MOB3A, GOPC, FASN, TNPO1, JUP, VDAC3, RAF1, MAP3K7, PRKCA, ASAP1,
ACTC1, RASSF8, STAT2, LUC7L2, PRICKLE1, NF2, PARVB, PLD2, MAP2K5, DENND2C, EPS8L1, BORA, TIRAP, KCNQ1, SORBS3, PTP4A1, VIM, CSNK2B, DOCK7, HNRNPA3, CEP72, PPFIBP1, GCC2, EHD2, LYST,
SLK, CYP3A4, ACTN1, DIP2C, ITGB4, MICAL1, HRH1, TENT2, RAB23, SHKBP1, GCN1, PABPC1, MTFR1L, GRK5, COBLL1, EDF1, SCN5A, MYH6, CSMD3, CASP7, PDLIM5, SACK1B, TMEM245, USP32, GDI2,
ARHGAP21, BLTP1, BICD2, INSL4, SLC30A1, CCDC124, HNRNPUL1, TP53, MYCBP2, RAB8B, FAS, DLG1, NAV2, ZNF592, PML, MYH7, APP, SSH2, CDC42EP1, DDX27, KIAA1671, AMOTL2, NANOG, TRA2B, G6PD,
PELI1, SMTN, ZBTB48, ERBIN, QKI, AHDC1, LRCH2, SYT6, CARD9, PTMA, EVA1B, VPS37B, KIAA1549L, BCL9, SREBF1, RET, ARAP3, ACTN4, PTP4A2, SYK, SELPLG, PRCC, DHCR24, CEP170, RNF214,
PEAR1, ARHGAP25, LAD1, STK3, PA2G4, MAP1LC3B, ING5, TMUB1, COBL, UBR7, FRK, DCLK2, ZC3H11A, NRAS, ATP13A1, GSTA4, USP28, SYBU, SASH1, CENPK, SRSF2, RNF169, EIF4G1, PRKAR1B, NEMF,
CCNY, TMF1, ZMYM4, WDR11, NECTIN4, NUCLEOLIN, CCDC88A, MLPH, RAB10, SOCS6, CEP164, NCKAP5L, SAR1A, AMOT, FOXK1, ANXA1, TERF2IP, RAB11FIP1, NOP2, ADAMTSL1, HIRIP3, MYH9, DDX17, LIMCH1, TTN,
MINK1, PRKDC, FYB1, STK38, ZDHHC8, SLC6A3, AHNAK, TBC1D5, PTPN14, CTNND1, SF1, MYO1G, STK33, STRN3, FHOD1, FMNL2, DARS1, LPP, PLA2G4A, CLDN18, MAP4K3, GABBR1, PHACTR4, ABCC4, PRDX1,
ARHGEF7, EIF4E, ASIC2, MOB1B, SEC16A, MSN, TSN, P2RY14, GPATCH2L, AGMO, FNBP1, CHCHD3, BLM, CYBA, PLEKHG1, MKI67, MAP1A, CETN2, REEP3, TRPA1, PIP4K2A, WIPF2, STK39, RASA1, SMARCB1,
RAB8A, STRN, ACTA1, MC1R, ZNF777, MSX2, HSPA14, CDCA3, ARHGAP18, CRTC2, CDK13, PLD1, CASR, MYO18A, STK4, PRAG1, LMNB2, SLC20A2, BRAF, BUB1, LDB3, ARID1A, NARS1, MASTL, F2RL1,
EHD1, TP53BP1, TTC7A, ABL2, PPP2R5D, ATXN3, USP6, DIP2A, USP15, COPS5, ACTN2, JAML, PKP2, RIF1, ARHGAP11A, SORBS2, SLC39A10, VDAC2, PI4KA, OTUD7B, RASGEF1A, MICALL2, PHLDB2, PEG3, PFKFB2,
LATS1, BBX, SACK1F, CASKIN2, LGALS4, BCR, UFD1, FRYL, ADCY9, PTK2, DNAJC6, MAP4, FXYD1, CORO1A, MCTP2, BIRC5, HIVEP1, TRMO, BRD2, ERBB4, CDK12, NES, SHOC2, MOB1A, ZC3H11B,
HNRNPL, NFKB2, ATP2B2, SEPTIN5, NAV1, CLK4, SATB1, TRPV6, TRIP12, PYM1, DIP2B, ATP8B2, LSR, SLTM, SCAMP4, JUN, LATS2, MYOM1, KIF13A, KCNJ8, MADD, ANO6, INF2, CEP104, KIF4A,
MYOM2, RPS6KC1, ACTA2, NOP58, NEB, SYNE2, FRMD4B, TMEM87B, TP63, MCTS1, PPIP5K1, ETS1, KIAA0586, POLR1G, SRFBP1, ACTG1, HECTD1, STK38L, CDC25C, DOCK11, TGM1, GPR37, KHDRBS1, ARHGAP17, CGN,
SLC2A13, MYH1, EXOC1, KIF23, AIP, CDC7, SHTN1, AP3D1, AATF, PALM2AKAP2, GRIA1, LPAR1, RRP1B, TNIK, DPF2, PKMYT1, BIVM-ERCC5, HRAS, ASXL2, UBASH3B, ACTG2, USP43, UTP15, WASHC2C, MYH2,
SERF2, CHAF1B, ARHGAP45, ZNF106, TPD52L2, BUD13, PPP2R5C, CRIP2, STK26, GIT2, RAB7A, EIF2AK4, MAD1L1, NEDD1, BCAR3, FSCN1, MKLN1, CLK1, ERBB2, NRF1, PRR5L, CTDSPL, STK11, KRT18, PACSIN2,
FAM171B, HNRNPA1, RACK1, TNS2, GIPC3, SBNO1, HSPB8, HNRNPM, CERT1, CD226, FHDC1, RCOR1, NR3C1, BRAT1, FBXW2, FCER1G, NHSL1, PRKCD, TCP11L1, P4HB, PTPN6, ZNF687, CBX3, HSP90AB1, TRPC1,
PINX1, MLLT10, PPFIBP2, PARD6B, UTP25, PPP1R13L, MYL9, NPM1, MPP1, GPI, STAG2, PLEKHA7, MAP3K11, VPS18, PARD3, NUP153, SCN1A, FGG, KALRN, MAP7D3, CAPZB, DSG2, MCM3, CCDC85C, PTAFR,
ATP2B4, LIMD1, EIF4B, HIVEP2, CEP135, CLTC, ENAH, EPS8L2, ARVCF, EHBP1, PLEKHA5, PKP1, DKC1, LIMS1, KCNQ3, HUWE1, CCT6A, NCAPH, RBM25, CWF19L2, CLIP1, MISP3, TLN1, LSM14A, TLX1,
EPS8, ROCK2, HASPIN, APBA3, AP1M1, ABI2, USP14, CLSPN, FAM111B, TNNI3, STOX1, PABPC4, PABPC1L2B, DLG5, LRRC8D, RAPH1, ECT2, PELP1, PCM1, SLC9A1, IL24, FCGR2A, EIF2S2, MTSS2, GYG1,
AFDN

Kinase: MST1 (serine/threonine kinase 4)
